microRNA set: GO0016580 sin3 complex
Species: Mus musculus
Database: miEAA, miRWalk GO mature

microRNAs (5):
mmu-miR-340-5p, mmu-miR-30e-5p, mmu-let-7b-5p, mmu-miR-301b-3p, mmu-miR-9-5p
